# immunodeficiency 91

Organism: Mus musculus
Source: Alliance of Genome Resources disease annotations
Evidence codes: IEA electronic annotation

A primary immunodeficiency disease that is characterized by both immunodeficiency and recurrent infections, often to viruses or mycobacteria, as well as by hyperinflammation with systemic involvement and that has material basis in homozygous or compound heterozygous mutation in the ZNFX1 gene on chromosome 20q13.

Associated genes (1):
- Znfx1 (zinc finger, NFX1-type containing 1): implicated via orthology, IEA based on ZNFX1 (Hsa)

Identifier: DOID:0061061
Synonyms: IMD91; immunodeficiency 91 and hyperinflammation
Parent terms: is a autosomal recessive disease; is a primary immunodeficiency disease
